SAMHD1
Homo sapiens, miEAA, miRTarBase mature

microRNAs (25):
- hsa-miR-498-5p
- hsa-miR-181a-5p
- hsa-miR-6817-3p
- hsa-miR-6747-3p
- hsa-miR-1976
- hsa-miR-215-5p
- hsa-miR-192-5p
- hsa-miR-3667-3p
- hsa-miR-627-3p
- hsa-miR-4279
- hsa-miR-4740-3p
- hsa-miR-6868-3p
- hsa-miR-30a-5p
- hsa-miR-6727-3p
- hsa-miR-4722-3p
- hsa-miR-642a-5p
- hsa-miR-6873-3p
- hsa-miR-6734-3p
- hsa-miR-6778-3p
- hsa-miR-155-5p
- hsa-miR-3124-3p
- hsa-miR-4667-3p
- hsa-miR-1470
- hsa-miR-130b-5p
- hsa-miR-7110-3p
